Organism: Danio rerio
Source: ZFIN single-gene phenotypes, by affected structure or process
Aspect: biological process

Genes whose perturbation gives this phenotype (1):
- cpt1aa (carnitine palmitoyltransferase 1Aa (liver)): (decreased process quality) y1Tg + MO1-cpt1aa ZDB-PUB-180509-9

Phenotype: fatty acid beta-oxidation
A fatty acid oxidation process that results in the complete oxidation of a long-chain fatty acid. Fatty acid beta-oxidation begins with the addition of coenzyme A to a fatty acid, and occurs by successive cycles of reactions during each of which the fatty acid is shortened by a two-carbon fragment removed as acetyl coenzyme A; the cycle continues until only two or three carbons remain (as acetyl-CoA or propionyl-CoA respectively).
Identifier: GO:0006635
Parent terms: is a fatty acid catabolic process; is a fatty acid oxidation
